Gene group: Slc20 family of sodium/phosphate co-transporters (SLC20)
Species: Drosophila melanogaster
Database: FlyBase gene groups
Identifier: FBgg0000692
Parent terms: subgroup of Transmembrane carrier proteins (SLC)

Members (1):
- NaPi-III (Na[+]-dependent inorganic phosphate cotransporter type III)
